Transcription factor: JRK (Jrk helix-turn-helix protein)
Species: Homo sapiens
Database: ChEA3 tissue library, lymphatic
Content: genes co-expressed with the factor in samples of this tissue

Co-expressed genes (300):
CEP164P1, NBPF1, SRP54-AS1, ZNF518A, PARGP1, AC009120.3, RP11-402G3.5, DEFB109B, AC005779.2, CTD-2547E10.6, RNASE11, RP3-465N24.5, FIGNL2, RP11-128B16.5, TRGV1, RP11-123K3.4, VPS11, H2BC1, CTD-2313N18.7, TSSK1B, HSFY2, PFN1P4, SLC71A3P, ENPP7P1, PDPK1,
FAM238A, CASP8AP2, ALG1L2, PGBD4P3, RP11-885B4.2, GS1-259H13.13, RP1-172N19.1, TRPC5OS, RP11-303G3.6, GAPDHS, HCG22, RP11-392E22.5, ZNF154, MIPEPP3, BMS1P4, SUGT1P1, RP4-614O4.11, RP11-111F5.5, CDIPTOSP, CFAP99, RP11-505K9.4, CCDC179, RP11-402G3.3, RP11-141C7.2, CD99P1,
TRIM26BP, WASHC2EP, POLR1HASP, RFX4, SMURF2P1, TDH, ANKRD18CP, PDZK1P1, ZNF550, RP5-937E21.8, RP1-302G2.5, RP11-343C2.7, CXorf51B, AC092835.2, AC007875.2, WASHC2FP, BMS1P7, RIOX1, CTD-2666L21.1, RP1-283E3.4, CATSPERZ, CTB-161M19.2, STRIP1, CSPG4P11, HMGB3P20,
TUBA3C, GNRHR, HCG27, EIF4ENIF1, RP11-574E24.3, SMIM2, RP11-206L10.8, TPTE, AC068279.3, DEFB109D, SPNS1, PPP1R2B, MRPL35P3, MRPS31P4, RP3-511B24.5, RP11-382B18.5, ZBTB45P1, NBPF5P, GPR79P, CST13P, FAM236A, BMS1P2, ATE1OSP, AC096579.13, RP11-795F19.5,
ANKRD20A5P, RP11-343C2.9, PFN1P8, FUT4, LA16C-306E5.2, AF011889.5, CSPG4P10, ARMH4, RP11-6B6.3, C16orf82, ADAM7, RNY4P13, RP11-73B2.6, TEX21P, AC130709.1, RP11-475I24.9, RP11-84A14.6, TUBA3E, RPL23AP53, FDPSP7, WEE2, RP11-27I1.4, ALX3, ZFP90, NKAPP1,
OR7E47P, SUZ12P1, XX-FW81066F1.2, AC010547.9, RP11-15H20.8, CSNK1G1, RP11-453E17.3, AC213203.1, ANOS2P, PFN1P3, CCDC150P1, RP11-407P15.1, TTC36, RP11-346J10.2, ERICH6, PRIM2, DCP1A, AC004381.8, AC093642.5, NOL12, RP11-690I21.3, CCDC180, ESRRAP2, INCA1, POLDIP2,
RPS21P4, SPDYE18, RP11-262H14.11, LRRC37BP1, NR2E3, RP11-106M3.2, OR7E126P, ZNF512, LINC00680, FER1L5, NUPR2, RP13-33H18.1, RP11-43F13.1, RP11-508N22.9, BMS1P3, E2F4, MRPS31P5, THTPA, PPP1R2, TBC1D14, AC007228.8, GFOD3P, PDPR, TRGV2, AC016582.2,
ZNF718, SSUH2, GS1-600G8.4, PGAM2, CAPN3, GLUD1P2, PDPK2P, TRIM17, RP11-763B22.3, RASA4DP, LRRC77P, KIF27, CCDC200, PARG, RP11-23J9.6, ABHD16A, RP11-252A24.2, CH17-478G19.2, PSPC1P1, RP11-322N21.2, RP11-69A21.2, RP11-574K11.31, NEURL4, ERCC4, MATN1,
RPL7P42, RP11-192I24.1, RBBP4P2, RP11-1223D19.1, RP11-141C7.5, RP1-37E16.12, STPG4, RPSAP41, RP11-756A22.7, INHCAP, AC010980.2, LIAT1, BMS1, RP13-726E6.2, UBE2Q2P1, CCDC196, PPP1R2P1, RP11-458D21.5, CSPG4P5, RP11-6L6.2, ZC3H10, OR5BK1P, RPL23AP87, SERGEF, RP11-100G15.12,
POM121L9P, TMEM265, LINC00674, RP11-369J21.13, RP11-50E11.2, CERS6, CHFR, PDXDC1, ZNF705EP, SCAMP1, HAUS5, BAHD1, AC008132.13, FADD, IDSP1, BRD3OS, KIZ, OGFOD2, RP4-533D7.3, GCSHP3, PDXDC2P, RP11-295P9.13, RP11-23J9.7, PKD1L3, KCNJ13,
AL450992.6, ZNF596, SDHAP1, ZFTA, BBOF1, RP11-643G16.4, RP11-249L12.1, RP3-461F17.3, IFT70B, AC131097.4, GOLGA8M, LRRC7, BPI, XXBAC-BPG32J3.20, AC006116.20, RP11-495P10.10, SUGT1P3, MBLAC1, ULK4P2, PFN1P6, R3HDM2, RP11-894J14.5, ZBTB45, PCBP2, FGF11,
RP11-104G3.2, PAIP2, KDM4A, ADPRHL1, PAGE2B, RP11-204M4.2, PARP4P3, SAPCD1, STARD5, ZNF629, CPT2, RP11-55J15.2, ADAM6, SLC30A5, PLA2G15, CCDC192, C20orf204, RP11-307F22.2, ST3GAL1P1, TMEM102, RP11-504P24.3, ZBED1, TRGV3, ANTXRL, RPL23AP34
